Organism: Homo sapiens
Source: Enrichr library Rummagene transcription factors
Set type: gene sets mined from supplementary tables of open-access papers
Resource: https://rummagene.com/

Genes (28):
- CRTAM (cytotoxic and regulatory T cell molecule)
- IL11RA (interleukin 11 receptor subunit alpha)
- DSG3 (desmoglein 3)
- GCNT3 (glucosaminyl (N-acetyl) transferase 3, mucin type)
- HERC2 (HECT and RLD domain containing E3 ubiquitin protein ligase 2)
- CCDC74A (coiled-coil domain containing 74A)
- DOCK5 (dedicator of cytokinesis 5)
- GALNT16 (polypeptide N-acetylgalactosaminyltransferase 16)
- RFPL1 (ret finger protein like 1)
- CCDC74B (coiled-coil domain containing 74B)
- RFPL4A (ret finger protein like 4A)
- RNGTT (RNA guanylyltransferase and 5'-phosphatase)
- PDE8A (phosphodiesterase 8A)
- XPNPEP2 (X-prolyl aminopeptidase 2)
- RFPL4AL1 (ret finger protein like 4A like 1)
- AKAP11 (A-kinase anchoring protein 11)
- PSTPIP1 (proline-serine-threonine phosphatase interacting protein 1)
- RFPL2 (ret finger protein like 2)
- PRRC2C (proline rich coiled-coil 2C)
- LYAR (Ly1 antibody reactive)
- BLOC1S2 (biogenesis of lysosomal organelles complex 1 subunit 2)
- AGXT2 (alanine--glyoxylate aminotransferase 2)
- VWA3A (von Willebrand factor A domain containing 3A)
- TOPBP1 (DNA topoisomerase II binding protein 1)
- MINK1 (misshapen like kinase 1)
- RFPL3 (ret finger protein like 3)
- PWP2 (PWP2 small subunit processome component)
- TSPAN9 (tetraspanin 9)

Gene set: PMC4455986-12967 2015 534 MOESM1 ESM.docx-1-Table S2 Rare Variants MAF 0 1 Observed In Proband And Genotyped In Father To Confirm Paternity 1 MAF
Study: PMC4455986
